# ICD10:E75

Organism: Homo sapiens
Source: DISEASES (Jensen lab), knowledge channel; confidence from 1 to 5

Genes annotated directly: confidence 5, MedlinePlus | confidence 4, UniProtKB-KW (23):
ARSA, CLN3, CLN5, CLN6, CLN8, CTSD, DNAJC5, GBA1, GLB1, GM2A, GNPTAB, GNPTG, GRN, HEXA, HEXB, MCOLN1, MFSD8, NPC1, NPC2, PPT1, PSAP, SMPD1, SUMF1

Genes annotated directly: confidence 5, MedlinePlus (13):
ABHD5, APOC3, ASAH1, CYP27A1, GALC, GCKR, GLA, LIPA, MBOAT7, NEU1, PNPLA3, TM6SF2, TRIB1

Genes annotated directly: confidence 4, UniProtKB-KW (6):
- CLCN6 (Cl-/H+ antiporter 6)
- ARSB (arylsulfatase B)
- ATP13A2 (ATPase cation transporting 13A2)
- CTSF (cathepsin F)
- TPP1 (tripeptidyl peptidase 1)
- KCTD7 (potassium channel tetramerization domain containing 7)
